Organism: Homo sapiens
Source: miEAA, miRWalk GO mature

microRNAs (101):
hsa-let-7a-5p, hsa-let-7b-5p, hsa-let-7f-5p, hsa-let-7g-5p, hsa-miR-1-3p, hsa-miR-100-5p, hsa-miR-101-3p, hsa-miR-103a-3p, hsa-miR-106a-5p, hsa-miR-106b-5p, hsa-miR-10b-5p, hsa-miR-1229-3p, hsa-miR-124-3p, hsa-miR-125a-5p, hsa-miR-125b-5p, hsa-miR-1260b, hsa-miR-128-3p, hsa-miR-132-3p, hsa-miR-135a-5p, hsa-miR-135b-5p, hsa-miR-138-5p, hsa-miR-145-5p, hsa-miR-146a-5p, hsa-miR-146b-5p, hsa-miR-148a-3p,
hsa-miR-155-5p, hsa-miR-16-5p, hsa-miR-17-3p, hsa-miR-17-5p, hsa-miR-181a-5p, hsa-miR-181b-5p, hsa-miR-182-5p, hsa-miR-186-5p, hsa-miR-18a-3p, hsa-miR-190a-5p, hsa-miR-192-5p, hsa-miR-196a-5p, hsa-miR-19a-3p, hsa-miR-19b-3p, hsa-miR-208a-3p, hsa-miR-208b-3p, hsa-miR-20a-5p, hsa-miR-20b-5p, hsa-miR-21-5p, hsa-miR-210-3p, hsa-miR-215-5p, hsa-miR-218-5p, hsa-miR-221-3p, hsa-miR-222-3p, hsa-miR-24-3p,
hsa-miR-25-3p, hsa-miR-26b-5p, hsa-miR-27a-3p, hsa-miR-28-5p, hsa-miR-296-3p, hsa-miR-296-5p, hsa-miR-298, hsa-miR-299-5p, hsa-miR-29a-3p, hsa-miR-302a-3p, hsa-miR-30d-5p, hsa-mir-31, hsa-miR-31-5p, hsa-miR-32-5p, hsa-miR-320a-3p, hsa-miR-324-3p, hsa-miR-335-5p, hsa-miR-345-5p, hsa-miR-34a-5p, hsa-miR-363-3p, hsa-miR-372-3p, hsa-miR-373-3p, hsa-miR-375-3p, hsa-miR-423-3p, hsa-miR-423-5p,
hsa-miR-455-3p, hsa-miR-503-5p, hsa-miR-505-5p, hsa-miR-515-3p, hsa-miR-519a-3p, hsa-miR-519b-3p, hsa-miR-519c-3p, hsa-miR-519d-3p, hsa-miR-519e-3p, hsa-miR-520a-3p, hsa-miR-520b-3p, hsa-miR-520h, hsa-miR-572, hsa-miR-615-3p, hsa-miR-639, hsa-miR-654-3p, hsa-miR-657, hsa-miR-874-3p, hsa-miR-877-5p, hsa-miR-92a-1-5p, hsa-miR-92a-3p, hsa-miR-93-5p, hsa-miR-935, hsa-miR-942-5p, hsa-miR-96-5p,
hsa-miR-98-5p

microRNA set: GO0045736 negative regulation of cyclin dependent protein kinase activity
